# negative regulation of endothelial tube morphogenesis (GO:1905955)

Organism: Mus musculus
Source: miEAA, GO Annotations mature

microRNAs (1):
- mmu-miR-21a-5p
